# G protein-coupled receptor binding

Organism: Candida parapsilosis CDC317
Source: Gene Ontology annotations
Aspect: molecular function
Evidence codes: IEA electronic annotation

Binding to a G protein-coupled receptor.

Genes annotated directly (2):
- CAG1 (guanine nucleotide-binding protein subunit alpha): enables, IEA
- GPA2 (guanine nucleotide-binding protein subunit alpha): enables, IEA

Identifier: GO:0001664
Synonyms: G protein coupled receptor binding; G-protein coupled receptor binding
Parent terms: is a signaling receptor binding
